Organism: Homo sapiens
Source: miEAA, miRWalk Pathways mature

microRNAs (116):
hsa-let-7a-5p, hsa-let-7b-5p, hsa-let-7e-5p, hsa-let-7f-5p, hsa-miR-1-3p, hsa-miR-100-5p, hsa-miR-101-3p, hsa-miR-103a-3p, hsa-miR-106a-5p, hsa-miR-106b-3p, hsa-miR-106b-5p, hsa-miR-10a-5p, hsa-miR-10b-5p, hsa-miR-122-5p, hsa-miR-1226-3p, hsa-miR-1229-3p, hsa-miR-125a-5p, hsa-miR-125b-2-3p, hsa-miR-125b-5p, hsa-miR-1260b, hsa-miR-128-3p, hsa-miR-1287-5p, hsa-miR-1296-5p, hsa-miR-1301-3p, hsa-miR-130b-3p,
hsa-miR-130b-5p, hsa-miR-132-3p, hsa-miR-133a-3p, hsa-miR-138-5p, hsa-miR-145-5p, hsa-miR-147b-3p, hsa-miR-148a-3p, hsa-miR-148b-3p, hsa-miR-148b-5p, hsa-miR-149-5p, hsa-miR-151a-5p, hsa-miR-153-3p, hsa-miR-155-5p, hsa-miR-15b-5p, hsa-miR-16-5p, hsa-miR-17-3p, hsa-miR-17-5p, hsa-miR-181a-5p, hsa-miR-181b-5p, hsa-miR-182-5p, hsa-miR-183-5p, hsa-miR-185-5p, hsa-miR-186-3p, hsa-miR-186-5p, hsa-miR-18a-3p,
hsa-miR-18a-5p, hsa-miR-18b-5p, hsa-miR-192-5p, hsa-miR-193b-3p, hsa-miR-196a-5p, hsa-miR-197-3p, hsa-miR-19b-3p, hsa-miR-205-5p, hsa-miR-20a-5p, hsa-miR-21-5p, hsa-miR-210-3p, hsa-miR-215-5p, hsa-miR-221-3p, hsa-miR-222-3p, hsa-miR-23a-3p, hsa-miR-23b-3p, hsa-miR-24-3p, hsa-miR-26a-5p, hsa-miR-26b-5p, hsa-miR-27b-3p, hsa-miR-30a-5p, hsa-miR-30b-5p, hsa-miR-30c-5p, hsa-miR-30d-5p, hsa-miR-30e-5p,
hsa-miR-3181, hsa-miR-3198, hsa-miR-320a-3p, hsa-miR-320b, hsa-miR-320c, hsa-miR-324-3p, hsa-miR-324-5p, hsa-miR-328-3p, hsa-miR-331-3p, hsa-miR-335-5p, hsa-miR-339-3p, hsa-miR-339-5p, hsa-miR-361-5p, hsa-miR-375-3p, hsa-miR-421, hsa-miR-423-3p, hsa-miR-423-5p, hsa-miR-455-3p, hsa-miR-484, hsa-miR-505-5p, hsa-miR-548b-3p, hsa-miR-590-3p, hsa-miR-615-3p, hsa-miR-629-3p, hsa-miR-629-5p,
hsa-miR-652-3p, hsa-miR-671-5p, hsa-miR-7-5p, hsa-miR-744-5p, hsa-miR-760, hsa-miR-769-3p, hsa-miR-877-3p, hsa-miR-877-5p, hsa-miR-92a-1-5p, hsa-miR-92a-3p, hsa-miR-92b-3p, hsa-miR-93-3p, hsa-miR-93-5p, hsa-miR-940, hsa-miR-98-5p, hsa-miR-99a-5p

microRNA set: hsa05012 Parkinsons disease
